# GOCC_ORGANELLE_MEMBRANE_CONTACT_SITE

Organism: Mus musculus
Source: MSigDB 2026.2.Mm, GO cellular component

organelle membrane contact site

Members (70):
- 4933434E20Rik
- Acsl4 (acyl-CoA synthetase long-chain family member 4)
- Ahcyl1 (S-adenosylhomocysteine hydrolase-like 1)
- Atad3a (ATPase family, AAA domain containing 3A)
- Atg14 (autophagy related 14)
- Atg16l1 (autophagy related 16 like 1)
- Atg2a (autophagy related 2A)
- Atg5 (autophagy related 5)
- Bcap31 (B cell receptor associated protein 31)
- Bcl2l10 (Bcl2-like 10)
- Bltp1 (bridge-like lipid transfer protein family member 1)
- Bltp2 (bridge-like lipid transfer protein family member 2)
- C2cd2l (C2 calcium-dependent domain containing 2-like)
- Canx (calnexin)
- Cert1 (ceramide transporter 1)
- Ckmt1 (creatine kinase, mitochondrial 1, ubiquitous)
- Clcc1 (chloride channel CLIC-like 1)
- Clstn3 (calsyntenin 3)
- Eif2ak3 (eukaryotic translation initiation factor 2 alpha kinase 3)
- Esyt2 (extended synaptotagmin-like protein 2)
- Esyt3 (extended synaptotagmin-like protein 3)
- Fate1 (fetal and adult testis expressed 1)
- Gramd1a (GRAM domain containing 1A)
- Gramd1b (GRAM domain containing 1B)
- Gramd1c (GRAM domain containing 1C)
- Gramd2a (GRAM domain containing 2A)
- Iqsec1 (IQ motif and Sec7 domain 1)
- Itpr1 (inositol 1,4,5-trisphosphate receptor 1)
- Mboat7 (membrane bound O-acyltransferase domain containing 7)
- Micos13 (mitochondrial contact site and cristae organizing system subunit 13)
- Micu1 (mitochondrial calcium uptake 1)
- Mospd2 (motile sperm domain containing 2)
- Osbp (oxysterol binding protein)
- Osbpl10 (oxysterol binding protein-like 10)
- Osbpl11 (oxysterol binding protein-like 11)
- Osbpl1a (oxysterol binding protein-like 1A)
- Osbpl3 (oxysterol binding protein-like 3)
- Osbpl5 (oxysterol binding protein-like 5)
- Osbpl6 (oxysterol binding protein-like 6)
- Osbpl8 (oxysterol binding protein-like 8)
- Osbpl9 (oxysterol binding protein-like 9)
- Pdzd8 (PDZ domain containing 8)
- Pik3r4 (phosphoinositide-3-kinase regulatory subunit 4)
- Pitpnm1 (phosphatidylinositol transfer protein, membrane-associated 1)
- Pitpnm2 (phosphatidylinositol transfer protein, membrane-associated 2)
- Pkd1 (polycystin 1, transient receptor potential channel interacting)
- Psen1 (presenilin 1)
- Psen2 (presenilin 2)
- Rab32 (RAB32, member RAS oncogene family)
- Rab38 (RAB38, member RAS oncogene family)
- Rmdn3 (regulator of microtubule dynamics 3)
- Sacm1l (SAC1 suppressor of actin mutations 1-like (yeast))
- Saraf (store-operated calcium entry-associated regulatory factor)
- Selenon (selenoprotein N)
- Serac1 (serine active site containing 1)
- Stard3 (StAR related lipid transfer domain containing 3)
- Stard3nl (STARD3 N-terminal like)
- Stimate (STIM activating enhancer)
- Stx17 (syntaxin 17)
- Tmcc1 (transmembrane and coiled coil domains 1)
- Tmem41b (transmembrane protein 41B)
- Tmx1 (thioredoxin-related transmembrane protein 1)
- Tmx2 (thioredoxin-related transmembrane protein 2)
- Tomm20 (translocase of outer mitochondrial membrane 20)
- Tomm40 (translocase of outer mitochondrial membrane 40)
- Vapa (vesicle-associated membrane protein, associated protein A)
- Vapb (vesicle-associated membrane protein, associated protein B and C)
- Vps13a (vacuolar protein sorting 13A)
- Zfyve1 (zinc finger, FYVE domain containing 1)
- Zfyve27 (zinc finger, FYVE domain containing 27)

Exact source: GO:0044232
